KP-3
Homo sapiens, Enrichr library DepMap CRISPR GeneDependency CellLines 2023

Set type: genes whose CRISPR knockout reduces the fitness of a cancer cell line
Resource: https://depmap.org/

Genes (362):
CACYBP, GGN, LENG1, OR2V1, NAMPT, HSF1, JUNB, WDR26, CDCA3, USF2, C9orf57, MAPK6, KCNA10, ISYNA1, ABRAXAS1, NMNAT1, SPRR1B, YTHDF2, LCE1F, IER3IP1, UFM1, INTS14, KIF18B, STAMBP, AHCYL1,
WDR48, POM121, YEATS2, EPOP, HNRNPA1, ARL10, MLX, PDCL3, NUP35, SDHAF2, KMT2D, ZFX, TUBB4B, GOLGA8R, UBE2S, TPRKB, AHNAK, SSR2, RRP36, EXOC7, ARF1, ID2, SCYL1, ITGAV, FBXO11,
PGAP6, EIF5B, RDH10, ARHGEF26, CSH2, MICOS10, WDR70, NAF1, FADD, WASF2, WAC, UBA6, BCAR1, SLC38A2, HNRNPA1L2, FAM222B, PDZD4, RPL36A, MYRF, PARD6B, DLGAP5, METTL23, CDK6, RAB6A, LIG1,
HSBP1, BLTP2, ACSL3, KRTAP21-1, ZFP36L2, HNF4G, CLCC1, SLC3A2, RAB3GAP2, ARPC2, C17orf58, OR4C46, RPL35A, TMEM216, UFC1, NME2, PARD3, CDK5RAP3, CNOT9, CCDC28A, RBM10, BRD2, KRTAP10-9, LCE2C, TADA2A,
EIF4E2, TMEM167A, SLC25A42, KIF14, CAMLG, YPEL1, RPL15, HSD3B1, RHPN1, OR1E2, PTK2, DET1, CARM1, KPNA2, HCFC1R1, PFAS, BET1, HAPLN4, SDHB, PARL, CHTOP, INTS4, MAPKAPK5, CIT, SRC,
STK11, RPSA, OR4D9, RNASEK, SOWAHC, EMC1, POLR2M, STT3A, FOSL1, NDE1, UNC50, TFAP4, C19orf25, MED10, PRR3, TEAD1, CPAMD8, SH3BP5L, GRAP, MAP2K7, TRAF2, SUGP2, RPS10, RELA, KRAS,
PIGH, SMG1, DPM2, REM1, CIAO2A, CAD, NPEPPS, SREK1, OR6C6, NUP188, RSRC2, IPPK, SOX10, RAB7A, COP1, PRRC2A, CEP85, TOX4, FAAP20, UAP1, LSM14A, TAF6L, BRK1, RIMBP3, GGT1,
RPL13A, RANBP1, MRPL58, ITGB5, SMPD4, SNRPD3, RPL21, TAF13, APH1A, DROSHA, TNS3, JMJD6, VEZF1, VTI1B, NCOA6, ARID2, HNRNPA2B1, PKN2, RHOF, VCL, EEF1A1, SPTSSA, ZNF658, DUXA, NUDT16L1,
YIPF5, UBE2H, RPL23A, MAP3K11, SLC25A10, ENO1, DEPDC1, HNF1A, TM2D2, SRPK1, COG4, AKR1B15, SLC4A7, MGAT1, GPATCH1, FBLIM1, TSC22D2, GGNBP2, GCN1, IMPDH2, KLF1, OR2T2, ELOF1, RPL7L1, CDS2,
RAB18, OR4K1, RBM18, FERMT2, GMNN, ICE2, SMS, UBA5, HAP1, RBM33, EIF5AL1, NASP, SEC23IP, NUTM2A, MEX3A, FUBP1, NCKAP1, DDRGK1, TCERG1, LST1, ANKRD65, ARID1B, MS4A8, SREBF1, RBM47,
CRK, UBE2J2, CCDC12, CCDC137, CASC3, CKS2, TNPO1, SLC33A1, EFR3A, RAB35, SRRM2, FBXO7, ZNF593, PUM1, NISCH, MTHFD1, PKN3, FCGR1A, USP18, TLN1, WDR36, HJV, ATIC, TYRO3, PTMS,
UXS1, RHBDF1, CRYGD, SPAG5, RPL6, BAP1, VASP, SLC7A5, SLC7A1, GART, TMX2, C9orf78, SLC20A2, FPGS, CWC25, GOLGA8N, KEAP1, PRKCI, RAB3GAP1, CNOT11, ADSS2, GDI2, ZC3H3, TRAPPC13, ZFP36L1,
ADRM1, NPM1, HAPLN2, RAB10, UFL1, FOXO3, SSBP3, DDX39A, CHKA, PPL, SLC35A2, MIMS1, SCNM1, MIF4GD, SETD2, CDK10, SLC5A3, UMPS, NSRP1, ZFP69, CITED4, UBIAD1, NUP58, GOLGA6B, PTP4A2,
SDHAF1, RRN3, RAC3, CACNB3, PRCC, ZNHIT1, YWHAZ, DPM1, LGALS9, DDA1, PXN, PRKRIP1, TMEM230, DOCK5, PEF1, RBM15, RICTOR, PTDSS1, DLD, EIF4ENIF1, OST4, JUND, MARK2, SUMO2, NFYA,
RPS2, IPO5, CEP131, CBLL1, TLCD1, IDH3A, MPRIP, KLF5, ZC3H13, PRUNE1, FAM229A, ABCD1
